# Klf4 (Kruppel-like transcription factor 4 (gut))

Organism: Mus musculus
Source: RegNetwork

Targets (1534):
0610040F04Rik, 1110036E04Rik, 1110059G10Rik, 1600023N17Rik, 1600029O15Rik, 1700008O03Rik, 1700031A10Rik, 1700034H15Rik, 1700034P13Rik, 1700096K18Rik, 1700097N02Rik, 1700120C14Rik, 2010010A06Rik, 2310057M21Rik, 2410002F23Rik, 2510039O18Rik, 2610005L07Rik, 2810408A11Rik, 3110021A11Rik, 4732491K20Rik, 4831426I19Rik, 4930449E18Rik, 4930526I15Rik, 4930539J05Rik, 4930578M01Rik,
4930581F22Rik, 4930593C16Rik, 4933427D14Rik, 4933439C10Rik, 6030440G07Rik, 6430548M08Rik, 9230116N13Rik, 9330159M07Rik, 9430083A17Rik, 9430091E24Rik, 9530068E07Rik, A230020J21Rik, A930016O22Rik, AA960436, Aacs, Aars2, Abca17, Abca7, Abcd1, Abhd11, Abhd2, Abhd8, Abl1, Ablim1, Abtb1,
Acaa2, Acads, Acbd3, Acbd4, Acly, Actb, Actg1, Actr2, Adam17, Adam23, Adap1, Adcy7, Add3, Adgrg1, Adgrg5, Adipoq, Adprs, Adrb1, Adsl, Adss, Afap1, Afg3l1, Afg3l2, Agap3, Agk,
Agpat2, Agps, Agrp, Agtpbp1, AI467606, Ak1, Akap1, Aldh16a1, Aldoc, Alkbh7, Als2cl, Amn1, Anapc10, Anapc11, Anapc16, Anapc2, Anapc5, Angel1, Ankle1, Ankra2, Ankrd24, Ankrd37, Ankrd40, Anks1, Anxa2,
Anxa3, Anxa5, Anxa6, Ap1s1, Apaf1, Apba1, Apc, Appbp2os, Arf1, Arhgap1, Arhgap22, Arhgap28, Arhgap45, Arhgef17, Arhgef19, Arhgef37, Arih1, Arl8a, Armc7, Armh1, Arpc4, Arrdc1, Arrdc2, Art5, Arvcf,
Asap3, Ascc3, Ass1, Atad3a, Atf3, Atf7, Atg4d, Atg9b, Atl2, Atp10d, Atp1b3, Atp2a3, Atp5f1d, Atp6v0d1, Atp6v0e, Atp6v1b2, Atp9a, Atp9b, Atxn2, AW554918, B330016D10Rik, B3galnt2, B3gat3, B3gnt2, B3gnt5,
B3gnt9, B4galt3, Bag1, Bard1, Barx2, BB283400, Bbc3, Bbln, BC003331, BC005624, BC018473, BC022687, BC026590, BC028528, BC037032, BC049762, Bcam, Bcap31, Bcar3, Bcat2, Bcl10, Bcl3, Bcl7c, Bdkrb2, Bicdl1,
Bkgd, Bloc1s5, Bmpr2, Bpnt1, Brd10, Brd2, Brd9, Brme1, Bsg, Bspry, Bst2, Btbd19, Btbd6, C030007H22Rik, C130036L24Rik, C1qbp, C2cd2l, C2cd4c, C530005A16Rik, Cabcoco1, Cables2, Cacnb1, Cacnb3, Cage1, Calm3,
Calr, Camkk2, Capn1, Caprin2, Carhsp1, Carm1, Casp9, Castor1, Catsperg1, Catsperg2, Cavin1, Cbfb, Cbln1os, Ccdc107, Ccdc112, Ccdc116, Ccdc47, Ccdc88a, Ccer2, Cchcr1, Ccne1, Ccnf, Ccnl1, Ccno, Ccnt2,
Ccs, Cct6a, Cd151, Cd59a, Cd59b, Cd68, Cd82, Cdc14b, Cdc27, Cdc34, Cdc37, Cdc42bpb, Cdc42ep5, Cdc42se2, Cdca4, Cdh1, Cdk19, Cdk5rap1, Cdk8, Cdkl2, Cdkn1a, Cds2, Cdx2, Cebpa, Cebpb,
Cebpzos, Celsr1, Cenpo, Cenpt, Cenpw, Cep68, Cers5, Cfap263, Cfap410, Cfap45, Cfap57, Cfl1, Chadl, Chchd2l2, Chlsn, Chml, Chmp4c, Chrnb4, Chst12, Chst8, Chsy1, Ciapin1, Cidea, Cks1b, Clcn6,
Cluh, Clybl, Cmc1, Cmtm6, Cnnm1, Cnpy3, Cntnap1, Cog1, Cog5, Col1a1, Col5a3, Col6a1, Colgalt1, Commd2, Commd6, Cops7a, Coro1c, Coro7, Cox19, Cox20, Cox6b2, Cpt2, Crabp1, Crcp, Crip1,
Crk, Crmp1, Crnde, Crybb1, Cryzl1, Csnk2a1, Csrp2, Ctf1, Ctnnal1, Ctr9, Ctrl, Ctsw, Cyb561d1, Cyb5d1, Cyb5r1, Cyba, Cyld, Cyp4f39, Cyth3, Czib, D2hgdh, D630041G03Rik, D930048N14Rik, Dalrd3, Dars1,
Dazap1, Dbnl, Dctn2, Dcun1d3, Dda1, Ddb1, Ddi2, Ddn, Ddx59, Degs1, Dennd10, Dkkl1, Dlgap4, Dmrt1, Dmrt1i, Dnaaf1, Dnaaf8, Dnaaf9, Dnajb1, Dnajc13, Dnajc4, Dnali1, Dnmt1, Dnmt3b, Dnpep,
Dock7, Dok4, Dolk, Donson, Dppa2, Dsn1, Dst, Dstn, Dtd1, Dtymk, Dusp3, Dusp5, Dux, Dvl2, Dync1h1, Dync2i2, Dynlt1b, Dyrk3, Dyrk4, E2f1, E2f7, Ect2l, Edn1, Eef1d, Efnb2,
Ehmt1, Eif1, Eif1a, Eif2b5, Eif3e, Eif4a1, Eif4a2, Elfn2, Elk4, Elmo3, Emc10, Enkd1, Eno3, Enpp4, Eogt, Epb41l1, Epg5, Epor, Erlin1, Erlin2, Espn, Esrp1, Esrra, Esrrb, Esyt2,
Etfa, Etnk2, Exd1, Exoc3, Exoc6b, Ezr, Faap20, Fads3, Fahd1, Faim, Fam169a, Fam174c, Fam193a, Fam20c, Fam227b, Fam53b, Fancf, Fancl, Fancm, Farp1, Fastk, Fbrsl1, Fbxl14, Fbxl2, Fbxo27,
Fbxo31, Fbxo33, Fbxo44, Fbxo47, Fbxo6, Fbxw17, Fbxw7, Fbxw8, Fcho1, Fdft1, Fdxacb1, Fkbp1a, Fkbp2, Flnb, Fnta, Foxh1, Foxn2, Foxo6, Foxred2, Fpgs, Frs3os, Fscn1, Fsd1l, Fubp3, Fxyd1,
Fxyd4, Fzd10, Fzd2, Fzd5, G630071F17Rik, Gak, Gale, Gamt, Gan, Garin5a, Gas2l1, Gas5, Gatad2a, Gcnt1, Gcnt2, Gdi1, Gdpd3, Get1, Gga1, Ggnbp2, Ghrl, Gigyf2, Gins2, Gipc2, Gjb2,
Gle1, Gltp, Glul, Gm10658, Gm1123, Gm12359, Gm15787, Gm20199, Gm20337, Gm2381, Gm2848, Gm2a, Gm3230, Gm3500, Gm527, Gm5424, Gm5464, Gm5512, Gm7367, Gnao1, Gnb4, Gng8, Gngt2, Gnrh1, Gpa33,
Gpbp1l1, Gpd1l, Gpr150, Gpr152, Gpr157, Gpr179, Gpr4, Gpr83, Gprc5a, Gps1, Gpx4, Grk6, Grsf1, Grtp1, Gsk3b, Gstm1, Gstp2, Gstz1, H1f2, H2-DMa, H2ac10, H2bc23, H2bc24, H2bc3, H3c8,
H4c6, H4c8, Hacl2, Hapstr1, Haus4, Hck, Hcn3, Hdc, Hebp2, Herc4, Herpud2, Hes1, Hes2, Hexim1, Hgsnat, Hic1, Hic2, Hinfp, Hk1, Hk1os, Hlcs, Hnrnpd, Hnrnpdl, Hnrnph1, Hnrnph3,
Hnrnpu, Hook2, Hook3, Hoxa1, Hps3, Hps5, Hps6, Hsd17b11, Hsp90aa1, Hsp90ab1, Hspa1a, Hspd1, Htt, Hyal1, Hyal3, Icam4, Icam5, Ier2, Ifi30, Ifnar2, Ifrd2, Ift25, Ift46, Ift54, Igf2bp1,
Igsf3, Igsf9, Ikbip, Il17rc, Il1r1, Il4i1b, Il6st, Ilrun, Impdh2, Ing2, Ing5, Inka1, Ino80, Inppl1, Ints12, Iqgap1, Irf2bpl, Irf6, Irgc, Irs2, Irx5, Ist1, Isyna1, Itgb1bp1, Itgb7,
Itpr3, Itpripl1, Itsn1, Izumo4, Jade2, Jak1, Jmjd6, Jund, Kat5, Katnb1, Kcnk5, Kctd20, Kctd21, Kdelr3, Kdm2b, Kdm5b, Kif16b, Kif5a, Kifc1, Klf11, Klf13, Klf16, Klf2, Klf3, Klf5,
Klk1, Klk10, Klrg2, Kmt2a, Kndc1, Kntc1, Kri1, Krt19, Krt8, Krtcap3, Lactb2, Lama1, Lama5, Lasp1, Lax1, Ldb1, Ldlrap1, Lefty2, Leng8, Leprot, Limk1, Limk2, Lims1, Llgl1, Lman1,
Lmf2, Lnpep, Lonp2, Lonrf2, Lrif1, Lrrfip1, Lsm1, Lsm7, Ltn1, Luc7l2, Ly6g6e, Lyar, Lyrm9, Maco1, Mad2l1bp, Mafk, Magi1, Malat1, Man1b1, Man1c1, Map1a, Map1lc3b, Map1s, Map2k2, Map4,
Mapk1ip1l, Mapk6, Mapk9, Mapre1, Mapre2, Marchf7, Marchf8, Marchf9, Mark2, Mast1, Mast3, Mbd2, Mbp, Mdc1, Mea1, Mecr, Med1, Med10, Med11, Med12, Med13, Med14, Med15, Med16, Med17,
Med18, Med19, Med21, Med23, Med25, Med26, Med27, Med30, Med31, Med4, Med7, Mef2d, Megf11, Mettl24, Mex3b, Mfge8, Mgat1, Micall2, Micu1, Micu2, Mief1, Mief2, Mir141, Mir149, Mir17,
Mir17hg, Mir18, Mir181c, Mir181d, Mir183, Mir1894, Mir1902, Mir191, Mir1928, Mir1949, Mir1952, Mir1962, Mir19a, Mir19b-1, Mir200c, Mir20a, Mir210, Mir21c, Mir22, Mir22hg, Mir28b, Mir3109, Mir3470a, Mir3964, Mir425,
Mir451b, Mir5100, Mir5104, Mir5106, Mir5115, Mir5119, Mir5123, Mir5135, Mir6351, Mir6385, Mir6399, Mir6405, Mir6407, Mir762, Mir804, Mir92-1, Mir96, Mllt6, Mm2pr, Mmaa, mmu-miR-1224-3p, mmu-miR-1224-5p, mmu-miR-1247-3p, mmu-miR-1247-5p, mmu-miR-130a-3p,
mmu-miR-130a-5p, mmu-miR-132-3p, mmu-miR-132-5p, mmu-miR-135a-1-3p, mmu-miR-135a-5p, mmu-miR-139-3p, mmu-miR-139-5p, mmu-miR-141-3p, mmu-miR-141-5p, mmu-miR-149-3p, mmu-miR-149-5p, mmu-miR-152-3p, mmu-miR-152-5p, mmu-miR-15a-3p, mmu-miR-15a-5p, mmu-miR-16-1-3p, mmu-miR-16-5p, mmu-miR-17-3p, mmu-miR-17-5p, mmu-miR-181c-3p, mmu-miR-181c-5p, mmu-miR-181d-3p, mmu-miR-181d-5p, mmu-miR-183-3p, mmu-miR-183-5p,
mmu-miR-1894-3p, mmu-miR-1894-5p, mmu-miR-1897-3p, mmu-miR-1897-5p, mmu-miR-18a-3p, mmu-miR-18a-5p, mmu-miR-191-3p, mmu-miR-191-5p, mmu-miR-1929-3p, mmu-miR-1929-5p, mmu-miR-193a-3p, mmu-miR-193a-5p, mmu-miR-193b-3p, mmu-miR-193b-5p, mmu-miR-1948-3p, mmu-miR-1948-5p, mmu-miR-195a-3p, mmu-miR-195a-5p, mmu-miR-19a-3p, mmu-miR-19a-5p, mmu-miR-19b-1-5p, mmu-miR-19b-3p, mmu-miR-200c-3p, mmu-miR-200c-5p, mmu-miR-203-3p,
mmu-miR-203-5p, mmu-miR-20a-3p, mmu-miR-20a-5p, mmu-miR-210-3p, mmu-miR-210-5p, mmu-miR-212-3p, mmu-miR-212-5p, mmu-miR-216a-3p, mmu-miR-216a-5p, mmu-miR-22-3p, mmu-miR-22-5p, mmu-miR-29a-3p, mmu-miR-29a-5p, mmu-miR-29b-1-5p, mmu-miR-29b-3p, mmu-miR-3060-3p, mmu-miR-3060-5p, mmu-miR-3075-3p, mmu-miR-3075-5p, mmu-miR-3084-3p, mmu-miR-3084-5p, mmu-miR-3109-3p, mmu-miR-3109-5p, mmu-miR-320-3p, mmu-miR-320-5p,
mmu-miR-3471, mmu-miR-362-3p, mmu-miR-362-5p, mmu-miR-365-2-5p, mmu-miR-365-3p, mmu-miR-425-3p, mmu-miR-425-5p, mmu-miR-465c-3p, mmu-miR-465c-5p, mmu-miR-466f, mmu-miR-466i-3p, mmu-miR-466i-5p, mmu-miR-491-3p, mmu-miR-491-5p, mmu-miR-497-3p, mmu-miR-497-5p, mmu-miR-500-3p, mmu-miR-500-5p, mmu-miR-501-3p, mmu-miR-501-5p, mmu-miR-5107-3p, mmu-miR-5107-5p, mmu-miR-5117-3p, mmu-miR-5117-5p, mmu-miR-5624-3p,
mmu-miR-5624-5p, mmu-miR-6540-3p, mmu-miR-6540-5p, mmu-miR-743a-3p, mmu-miR-743a-5p, mmu-miR-743b-3p, mmu-miR-743b-5p, mmu-miR-883b-3p, mmu-miR-883b-5p, mmu-miR-9-3p, mmu-miR-9-5p, mmu-miR-92a-1-5p, mmu-miR-92a-3p, mmu-miR-96-3p, mmu-miR-96-5p, Mnt, Mok, Mon2, Morn1, Mospd3, Mpdu1, Mphosph6, Mpp3, Mpped2, Mpst,
Mrap2, Mreg, Mrnip, Mrpl34, Mrpl40, Mrps18b, Ms4a13, Msh5, Msl2, Msx1, Mterf3, Mtfr1l, Mthfd2, Mthfr, Mthfsl, Mtmr12, Mtmr14, Mtmr9, Mtor, Mtpn, Mtss1, Mus81, Mvp, Myadm, Mybph,
Mycbp2, Myh9, Myl7, Mymx, Myo10, Myo19, Myo9a, Myo9b, Myocd, N4bp2, Naa40, Nabp1, Nacc1, Nagk, Nanos3, Nans, Nat6, Naxe, Ncoa3, Ndrg1, Ndufaf3, Ndufaf4, Neat1, Nectin1, Nectin2,
Nelfb, Nfat5, Nfatc4, Nfe2l1, Nfic, Nfix, Nfkbia, Nid2, Nipsnap3b, Nod2, Nos1, Notch1, Nova2, Noxo1, Npc2, Npepps, Nqo1, Nras, Nrbp2, Nrg4, Nrtn, Nrxn2, Nuak2, Nub1, Nup188,
Nup205, Nup62, Nutf2, Nutf2-ps1, Nvl, Nyap1, Oaz2, Ocel1, Ogdhl, Ogfod3, Ola1, Opn3, Or5p79, Osbpl1a, Osgep, Otub1, Otud1, Otud4, P2rx4, Pabpc1, Pacs1, Pacs2, Pagr1a, Pald1, Pard3,
Parp11, Parp6, Pbld2, Pbxip1, Pck2, Pcnx4, Pcsk4, Pcyox1l, Pdcd10, Pdia5, Pdik1l, Pdk1, Pdlim5, Pdp1, Pdp2, Pdxk-ps, Pdzd7, Per1, Pfkfb4, Pfn1, Pgbd5, Pgm2l1, Pgrmc2, Pheta1, Pheta2,
Phf1, Phf10, Phf23, Phkb, Pias4, Picalm, Pick1, Pigv, Pigw, Pigyl, Pih1d1, Pim1, Pip4k2b, Pip4p1, Pipox, Pisd-ps1, Pisd-ps2, Piwil2, Pkm, Pla2g15, Pld1, Plec, Plek2, Plekha4, Plekhf2,
Plekhh3, Plin2, Plin3, Plscr3, Plxnb1, Plxnb2, Pmpca, Pnma2, Pnpla8, Pola2, Polg2, Polr1d, Polr1g, Pomgnt1, Por, Pou2f2, Pou4f2, Pou5f1, Ppard, Pparg, Ppargc1a, Ppia, Ppif, Ppih, Ppm1g,
Ppp1cb, Ppp1r10, Ppp1r14b, Ppp1r15b, Ppp1r3e, Prdx1, Prdx2, Prelid2, Prkab2, Prkag1, Prmt1, Prodh, Prph, Prr12, Prr13, Prr19, Prrc1, Prss53, Prx, Psap, Psen1, Psen2, Ptbp3, Pth1r, Ptma,
Ptp4a2, Ptpn23, Ptrhd1, Pts, Pus7, Pycr2, Pym1, Pyroxd1, Qrich1, Qsox2, R3hcc1, Rab1, Rab11a, Rab23, Rab33b, Rab35, Rab5a, Rabac1, Rabep2, Rabgef1, Rabif, Rac3, Rad21, Ralb, Ralbp1,
Ralgds, Ramac, Rangrf, Rap2a, Rapgef1, Raph1, Rara, Rarg, Rasgrp2, Rassf3, Rbakdn, Rbis, Rbm14, Rbm15, Rbm15b, Rbm34, Rbm38, Rbm45, Rc3h1, Rer1, Rev1, Rex1bd, Rfc1, Rfng, Rhebl1,
Rhof, Rif1, Rint1, Riok2, Ripk1, Rmnd1, Rn4.5s, Rnaseh2a, Rnaset2a, Rnaset2b, Rnf13, Rnf141, Rnf19a, Rnf208, Rnf227, Rnf38, Rnpep, Rp1l1, Rpap1, Rpl12, Rpl19, Rpl23, Rps10, Rps19, Rps5,
Rps6ka1, Rps6ka5, Rras, Rsph3a, Rtbdn, Rtn3, Rtn4, Rusc2, Rxra, S100a10, S100a14, S100a6, S100pbp, Sack1d, Sall1, Sap30, Sars2, Sart3, Scaf1, Scgb1c1, Scn9a, Sdc4, Sdhb, Sdr39u1, Sdr9c7,
Sec11c, Sec13, Sec31a, Seh1l, Senp8, Septin2, Serac1, Serinc3, Serpinb6a, Serpini1, Sertad1, Sertad2, Sertad3, Setd1b, Setx, Sf3b1, Sfi1, Sft2d2, Sgcb, Sgk1, Sgsm2, Sh2b3, Sh3gl1, Sh3glb1, Shank1,
Shcbp1l, Shf, Sigirr, Sir2l1, Skap2, Slain2, Slbp, Slc12a7, Slc12a8, Slc17a5, Slc1a5, Slc1a7, Slc25a39, Slc29a1, Slc29a3, Slc39a11, Slc39a3, Slc41a1, Slc49a3, Slc49a4, Slc4a11, Slc52a2, Slc5a6, Slc61a1, Slc66a3,
Slc6a7, Slc75a1, Slc7a6os, Slc8b1, Slco4a1, Slfn5, Sltm, Smarca4, Smarcb1, Smarcc1, Smarce1, Smdt1, Smpd4, Smyd2, Smyd5, Snap29, Snhg15, Snhg4, Snora21, Snora65, Snora74a, Snord12, Snord1a, Snord1b, Snord1c,
Snord47, Snord88a, Snord88c, Snrpd3, Sntb2, Snx10, Snx11, Snx14, Snx4, Snx8, Socs3, Sorcs2, Sowahc, Sox12, Sox15, Spag7, Spata18, Spats1, Spcs1, Spcs2, Spg11, Spint1, Spire2, Spmap1, Spryd3,
Spsb1, Spsb2, Sptan1, Srarp, Srd5a3, Srebf2, Srgap3, Srpk1, Srsf2, Ssmem1, St14, Stard4, Stat2, Stk11ip, Stk35, Stk38, Stmn1, Stmn2, Stn1, Stx11, Stx2, Stxbp2, Sugp2, Sulf2, Sumf2,
Sun1, Supt3, Supt4a, Syce2, Syk, Syncrip, Taco1, Taf11, Taf1d, Tagap1, Taok1, Tapbp, Tbc1d14, Tbc1d24, Tbc1d9, Tbcd, Tbrg4, Tcea3, Tcfl5, Tcp11, Tcta, Tdh, Tedc1, Tent2, Tesk1,
Tex26, Tex264, Tgfb1, Tgif2, Thoc6, Thrap3, Thtpa, Tigar, Timcc, Timm8a2, Tiprl, Tlcd1, Tle5, Tle6, Tln1, Tlnrd1, Tm9sf2, Tmc8, Tmem106a, Tmem120a, Tmem120b, Tmem127, Tmem134, Tmem145, Tmem150a,
Tmem168, Tmem181a, Tmem192, Tmem205, Tmem209, Tmem25, Tmem35b, Tmem41b, Tmem42, Tmem50a, Tmem53, Tmem63c, Tmem87b, Tmem88, Tmsb10, Tnf, Tnfrsf13c, Tnik, Tnip2, Tnrc6c, Tomm40, Tor2a, Tpcn1, Tpm3, Tpm4,
Tppp, Tppp3, Tprg1l, Tpst2, Tra2b, Traf4, Traf6, Trak2, Trib3, Trim13, Trim2, Trim26, Trim28, Trip10, Trip13, Triqk, Trp53i13, Tsga10, Tsix, Tspan14, Ttc12, Ttc13, Ttc3, Ttc39b, Ttc4,
Ttll13, Tuba1a, Tuba1c, Tubb2b, Tubb3, Tubb4b, Tubgcp2, Tuft1, Tulp3, Twsg1, Txndc11, Txnip, Txnl4a, Txnrd1, Txnrd2, Tyk2, Tyw1, Ubald2, Ubap2, Ube2d1, Ube2d3, Ube2g1, Ubr3, Ubtd1, Ubxn6,
Uchl1, Ulk2, Unc13a, Unc13b, Unc13d, Upf1, Upp1, Usp12, Usp28, Usp31, Usp32, Usp43, Uspl1, Utf1, Utp23, Vcf1, Vcpip1, Vegfa, Vegfb, Vkorc1, Vkorc1l1, Vps26a, Vps26c, Vps35, Vps37c,
Vps8, Vsig10, Wac, Washc4, Wdr43, Wdsub1, Wee1, Wnt1, Wnt10b, Wnt8a, Wwp1, Xpc, Xpo6, Xrcc6, Yif1b, Ywhab, Ywhaz, Zbed6, Zbtb37, Zbtb45, Zbtb8a, Zc3h11a, Zc3h12a, Zc3h4, Zc3h7a,
Zc3hav1, Zcchc2, Zdhhc1, Zdhhc18, Zdhhc20, Zdhhc23, Zfand2b, Zfas1, Zfat, Zfp106, Zfp26, Zfp28, Zfp319, Zfp367, Zfp41, Zfp438, Zfp518b, Zfp536, Zfp605, Zfp628, Zfp688, Zfp696, Zfp704, Zfp708, Zfp710,
Zfp747, Zfp82, Zfp865, Zfp90, Zfp964, Zhx1, Zmym6, Zp3, Zswim9
